Transcription factor: NPAS1 (neuronal PAS domain protein 1)
Species: Homo sapiens
Database: ChEA3 tissue library, circulatory
Content: genes co-expressed with the factor in samples of this tissue

Co-expressed genes (300):
DACT2, SYN1, KCNIP3, DOK1, KCTD8, KRT33B, PCSK9, TMEM132E, TMT1B, PRPS1, PITX3, FNDC10, VSTM2L, CGREF1, HTR6, MDGA1, RPL34P17, SYNDIG1, KRT34, COL2A1, DOK5, PPARD, C11orf24, KRTAP4-12, NGF,
LRRC73, ISLR, KRT31, ATP10A, RP11-295K3.1, ISLR2, LOXL4, GPC1, MXRA5Y, TIMP1, GDF10, VASN, SEMA7A, TUBB8P10, BAIAP2L2, MRAS, MAP2K3, WNT2, ADRA2C, FRG2GP, RP11-281B1.2, RP11-448N11.1, RPS15AP7, TUBB4BP6, CTD-2535P7.1,
RBM22P1, CTD-2233C11.3, SOX8, NGEF, RP11-232A1.2, AL590763.16, SH2D4A, KRT37, RP11-526I8.2, CLEC11A, SH3RF1, KAZALD1, NFASC, COPZ2, DLX3, FRMPD3, UNC13A, B4GALT4, CRLF1, ARHGEF4, AC004231.7, HSPB6, MT3, OXTR, ZNF469,
NLRP10, AC234582.2, VKORC1, SMARCE1P7, ECM1, MEIS3, FGFRL1, SYDE1, PCDHGC3, MFGE8, BST1, MUC13, UTF1, FMN2, FCRLB, C1QL2, CERCAM, RDH10, RIN1, DAB1, UBE2F, TIMP3, SH3BP5L, RPSAP52, PIANP,
GJC2, NCDN, MXRA8, AC234582.1, ZNF736P1Y, IGFBP6, SCARF2, TUBB2A, EFEMP2, NEUROD4, NXPH4, ZNF668, IFITM10, C1orf53, CYMP, GSX2, FSTL3, CLCF1, CHPF, SMARCD3, ELOF1, SOD3, CYGB, ASPHD1, RPSAP22,
SUSD2, ORMDL3, PPP1R14C, KRT38, COX6CP11, GPAA1, ASB5, TMF1P1, LOXL3, LDHAP1, LOXL1, SERPINB4, SLIT3, GYS1, EMP3, CLIC3, PPDPF, INA, IL11, SPRED2, FBLN2, CAVIN3, RP11-45J1.1, KRABD1, PRAF2,
DAGLB, CHST3, STAC, RPS15AP32, SLC20A1, RNH1, APOA1, PIK3R2, SACK1G, RNF128, RCN3, TGFBR3L, LRP3, HSPB2-C11orf52, SRM, C1orf122, CACNA2D1, SERPINE2, GRIN2D, MESTP2, MAP6, SORCS2, RP11-158N24.1, AC098614.2, SSTR1,
RASA4B, ADAMTSL5, GREM2, KRT79, DOK4, NT5C1B, GLI2, UBE2U, AL034550.1, CREB3L1, CHID1, RPL31P33, CYTH3, STMN2, KRT18P49, RGS4, PGM1, FAM86EP, SOX9, FERMT1, AC007389.1, TMEM59L, TUBB2BP1, LARP6, TNFRSF12A,
POM121L1P, VAX2, SUSD4, ARPP21, SPRYD3, GAPDHP20, RTL8C, FGF5, BET1L, WFDC6, PGRMC2, LOX, CACNA2D3, PLPPR2, CRABP2, PAQR9, KCNQ5, LGALS3BP, CTAGE1, MGAT3, BEND5, PSG5, RAB3A, DRAP1, ASS1P9,
PCDHGC5, BAIAP2, KRTAP1-5, FIBCD1, NTM, UFSP1, PMM1, TLCD3A, SELENOM, SEZ6L2, CBR1, ARHGAP1, SYT7, KCNK9, TSKU, KLHL29, KCTD11, RAB7B, CTD-2057J6.1, SLC25A22, TUBB8P6, PDLIM2, COXFA4L2, CACNG7, GGT7,
MXRA7, RPS23P3, IL17RA, AP001331.1, RARG, CARS2, SERTAD2, STC2, SHISAL1, CMKLR2, TSEN2P1, DEFB136, DYNLL2, NAALADL1, KDELR3, DNAAF8, C1orf94, TSKS, CASS4, RP11-402P6.13, STBD1, TPBG, THY1, SEPTIN9, EMC7,
GMPPA, CLEC2L, ARID3C, SUPT20HL1, GPC3, BMERB1, TPI1P4, PCOLCE2, KRT14, JOSD2, PCDHGA12, MTCYBP29, TMEM198, FAM20C, HDDC2, GAPDHP64, MEAK7, KRT18P24, TADA3, RPSAP70, TTC7A, MYL9, HCG4, ITGBL1, HAS1
